Organism: Homo sapiens
Source: ChEA3 tissue library, heart
Content: genes co-expressed with the factor in samples of this tissue

Co-expressed genes (300):
CSNK1G1, EXO5, DNAAF4, CDYL2, PRPF18, BMS1, PRIM2, WDR89, RNF32, IQCH, RAB40A, RP11-467J12.4, FUT4, ATP6V0D2, NBPF3, CASP8AP2, ZCCHC18, ANKRD18CP, ZNF718, ZNF518A, CTD-2116N17.1, UBXN8, IFT70B, LRRC37BP1, CD99P1,
ASS1P10, CTTNBP2NL, ATP6AP1L, FAM91A1, STRIP1, BRI3BP, PIGBOS1, ZNF322, RP11-611O2.3, OR7E12P, USP3, ZC3H10, RP5-1099D15.1, PDXDC1, OR7E13P, ZNF137P, STPG4, SCAMP1, KLRA1P, NFATC3, PARG, SYT16, MRPS31P4, Z97634.3, GRM3,
PCBP2P1, GPN1, FSIP1, MYB, SLC30A5, SLC12A5, ROCK1, NOL10, RP11-453E17.3, KIF27, ARHGEF38, RP11-434D12.1, CYP4F11, RP11-27I1.4, ATP2C2, RP11-834C11.7, IQANK1, SUGT1P1, LINC03124, AC092835.2, RNF2P1, LRRC8B, PARGP1, SAPCD1, CEP164P1,
CENPBD1P, AC108938.5, BMS1P4, UCHL3, RPS4XP16, SMG1P6, SLITRK5, KCNE5, RCAN3, RPSAP41, RP11-113D6.10, FAM187A, RP11-322E11.6, RP11-515E23.1, DGCR5, FAM231D, CHRNA5, FAM86EP, FLVCR2, ZNF550, DCP1A, SLC16A6, RP11-456N14.6, FOXD2, TPTE2P2,
GDF7, RP11-1277A3.2, AC156455.2, PGA4, RP3-454G6.2, ZFAT, ANOS2P, POLR1H, OR7E126P, ANKRD20A11P, ACMSD, ENO4, SRP54-AS1, HSD3BP5, AMY1A, ALG1L2, RPL13AP6, ALX3, BMS1P2, C10orf143, TMED6, SHISAL2A, SLC6A17, ZNF57, RP11-1280N14.3,
ZNF512, BRD3OS, SMURF2P1, PDXDC2P, LRRC74BNL, RCL1, HLA-L, ALG10, CFAP47, RP11-407P15.1, SUGT1, ULK4P2, FAM86HP, C20orf204, RHEX, LASP1NB, KCTD14, DNAAF19, BPIFB1, RP11-353N4.5, PDPK2P, RP11-495P10.10, ZNF267, RP1, ABCC6P1,
RP11-177B4.1, SMAD1, OBI1, ARMH1, RP1-283E3.4, RIOX1, AC007040.11, RP11-848P1.9, RP11-763B22.7, UGT2B7, AC093642.5, ANKRD20A2P, AC093724.2, CCDC175, MED6, RPL13P6, ERLEC1P1, KRTAP5-11, DCST1, INHCAP, AC005752.10, VPS11, FBXW10B, ACKR5, HNRNPCP2,
PA2G4P4, RP1-274L7.4, FABP7, ZNF337, BPHL, UGT2A3, RP11-303G3.6, ZNF816, RP11-613H2.1, RP11-206L10.8, HSD17B6, DPYS, RP11-553K23.2, RP11-368J21.3, KCNJ13, CDH9, PFN1P6, RP11-343C2.9, AC018804.6, OR2A1, GLUD2, VDAC1P8, FXYD2, UGT2B11, RP11-295P9.13,
H3-7, YTHDF3, C3orf80, NKAPP1, SLC50A1, ATE1OSP, GLUD1P2, ALPP, TCTN2, FAM86FP, KCNE2, PDE4DIPP4, EEF1DP2, RPL23AP87, SUGT1P3, GHRL, AC027682.1, TSTD3P, ENPP7P4, SPTLC1P1, RP11-1223D19.1, RP11-345P4.6, RP11-108M9.5, ST13P15, GNRHR,
ZNF705EP, LRTM3, RP11-551L14.8, BMS1P7, HAUS5, BEST4, PLGLB2, GS1-259H13.13, RP11-403I13.4, KDM8, H2BP1, TEX21P, TPTE2P6, TRIM17, CTD-2547E10.6, RP11-497H16.7, SEPTIN14P19, MKRN3, HMGN2P46, LINC00674, AC213203.1, DFFBP1, FAM91A3P, PTCHD3P1, NBEAP1,
GJA9, RBBP4P2, DMBT1, RP11-23J9.7, PSCA, FAM182B, ZBTB45P1, RP3-465N24.5, AC000095.12, GS1-114I9.3, RP11-795F19.5, ATP13A4, ENPP7P1, CIBAR1, CDR1, RP11-55J15.2, NT5C1B, RPL23AP18, AC004381.8, MIPEPP3, AC016582.2, MEI4, HNRNPCP3, MUC5B, PTPRVP,
RP11-6B6.3, CH17-13I23.3, ZDHHC4, ZBTB32, BMS1P21, TAT, AQP2, RRN3P2, NUPR2, PKD1L3, OR2A20P, KCNE3, XX-FW81066F1.2, RP11-145E5.5, SCN1A, RPS21P4, RP11-274B21.13, GOLGA8M, DEFB109D, ZNF883, SPINK13, RP11-77K12.5, SRARP, BCORP1, RP11-475I24.9

Transcription factor: ZNF286B (zinc finger protein 286B (pseudogene))
